Organism: Mus musculus
Source: MSigDB 2026.2.Mm, Mammalian Phenotype Ontology

Members (74):
- Mrgprd (MAS-related GPR, member D)
- Xpnpep1 (X-prolyl aminopeptidase (aminopeptidase P) 1, soluble)
- Nfatc1 (nuclear factor of activated T cells, cytoplasmic, calcineurin dependent 1)
- Myh10 (myosin, heavy polypeptide 10, non-muscle)
- Kdm1a (lysine (K)-specific demethylase 1A)
- Dchs1 (dachsous cadherin related 1)
- Hhex (hematopoietically expressed homeobox)
- Pax3 (paired box 3)
- Rxra (retinoid X receptor alpha)
- Gja5 (gap junction protein, alpha 5)
- Ptpn11 (protein tyrosine phosphatase, non-receptor type 11)
- Sh3pxd2a (SH3 and PX domains 2A)
- Tns1 (tensin 1)
- Idua (iduronidase, alpha-L)
- Pitx2 (paired-like homeodomain transcription factor 2)
- Mmp21 (matrix metallopeptidase 21)
- Pierce1 (piercer of microtubule wall 1)
- Erbb3 (erb-b2 receptor tyrosine kinase 3)
- Ccn1 (cellular communication network factor 1)
- Shroom3 (shroom family member 3)
- Setd5 (SET domain containing 5)
- Igf2r (insulin-like growth factor 2 receptor)
- Hbegf (heparin-binding EGF-like growth factor)
- Gpc3 (glypican 3)
- Tnf (tumor necrosis factor)
- Dock1 (dedicator of cytokinesis 1)
- Lefty1 (left right determination factor 1)
- Cfap53 (cilia and flagella associated protein 53)
- Dnah5 (dynein, axonemal, heavy chain 5)
- Daw1 (dynein assembly factor with WDR repeat domains 1)
- Adam19 (ADAM metallopeptidase domain 19)
- Megf8 (multiple EGF-like-domains 8)
- Arsb (arylsulfatase B)
- Gata4 (GATA binding protein 4)
- Flna (filamin, alpha)
- Hey2 (hairy/enhancer-of-split related with YRPW motif 2)
- Smad6 (SMAD family member 6)
- Cybb (cytochrome b-245, beta polypeptide)
- Adam17 (a disintegrin and metallopeptidase domain 17)
- Tll1 (tolloid-like)
- Foxj1 (forkhead box J1)
- Pdlim7 (PDZ and LIM domain 7)
- Morc2a (microrchidia 2A)
- Anks6 (ankyrin repeat and sterile alpha motif domain containing 6)
- Foxm1 (forkhead box M1)
- Efnb2 (ephrin B2)
- Kl (klotho)
- Chtop (chromatin target of PRMT1)
- Zfpm2 (zinc finger protein, multitype 2)
- Cxcr4 (C-X-C motif chemokine receptor 4)
- Dzip1 (DAZ interacting protein 1)
- Cntrl (centriolin)
- Lefty2 (left-right determination factor 2)
- Efna1 (ephrin A1)
- Arid2 (AT-rich interaction domain 2)
- B9d2 (B9 protein domain 2)
- Fgfrl1 (fibroblast growth factor receptor-like 1)
- Fbn1 (fibrillin 1)
- Nkx2-5 (NK2 homeobox 5)
- Nr1d2 (nuclear receptor subfamily 1, group D, member 2)
- Galnt1 (polypeptide N-acetylgalactosaminyltransferase 1)
- Cited2 (Cbp/p300-interacting transactivator, with Glu/Asp-rich carboxy-terminal domain, 2)
- Ntf3 (neurotrophin 3)
- Col18a1 (collagen, type XVIII, alpha 1)
- Ift140 (intraflagellar transport 140)
- Dnah11 (dynein, axonemal, heavy chain 11)
- Nf1 (neurofibromin 1)
- Psme4 (proteasome (prosome, macropain) activator subunit 4)
- Tgfb2 (transforming growth factor, beta 2)
- Pkd1 (polycystin 1, transient receptor potential channel interacting)
- Ntrk3 (neurotrophic tyrosine kinase, receptor, type 3)
- Sirt1 (sirtuin 1)
- Sh3pxd2b (SH3 and PX domains 2B)
- Cc2d2a (coiled-coil and C2 domain containing 2A)

Gene list: MP_ABNORMAL_HEART_ATRIUM_AND_VENTRICLE_CONNECTION
any anomaly in the in the position or pattern of the connection site of the heart atrium to the ventricles, usually occurring through the atrioventricular valves
Exact source: MP:0010435
